# ICC2

Organism: Homo sapiens
Source: Harmonizome dataset DepMap CRISPR Gene Dependency
Set type: cell line
Association: gene-cell line associations by sensitivity of cell line to gene knockdown
Measurement: relative cell proliferation

Intrahepatic Cholangiocarcinoma cell line (Cancer Dependency Map)

Genes (1271):
GPX6, EVC, DYNAP, TIFA, SPSB4, TRIM2, HEY2, JPH3, ZSCAN9, BDKRB2, SLC61A1, OLFM2, ZNF543, SLC9A6, TMPRSS11D, ATF7IP2, HSBP1L1, FEZ2, NSG1, VWF, KCNJ13, PLGRKT, PHKA2, FAM81B, NOD2,
GABBR2, CPLANE1, TXLNB, OTUD6A, LINGO2, ADAMTS18, TMPRSS9, HTRA3, MAMSTR, PCDH15, CYP2S1, FKBP11, SSTR4, TLL1, SEC14L3, SVOPL, PLSCR5, GUF1, ZNF816, ANGPT2, ZC2HC1C, ZBTB49, OR13G1, KLK1, MISO1,
GPR84, ARHGEF39, CXCL16, ARFIP2, PATE4, NICOL1, CHN1, CD1A, ZBTB48, DEFA4, STK36, CLDN10, CPB2, TMPRSS11E, SHISAL2B, SLC10A3, SH3YL1, PGBD4, AREG, TMEM268, C10orf67, TMEM33, SPX, ZIC4, ALKBH2,
ZNF75D, PRRG3, CMTM4, TFPI2, IL13, TMC1, FGF11, GADD45A, FAM135A, FLACC1, OXTR, THAP2, DYNC2I2, STAP2, ODAD2, FARP2, ZDHHC14, ONECUT3, SSTR3, IGFL3, SPSB2, SLC9A4, SCN1A, RNF175, ETNK2,
NINJ1, SFT2D3, ABCF3, TVP23A, HEATR4, SLC13A5, ZNF680, MASP1, GDF10, FUNDC2, FSBP, PAK5, MCF2, SPINK9, GPATCH2L, LIX1, SLC16A10, ADD2, SERPINB5, C2CD4B, KRT40, CYSTM1, XK, MINAR2, UQCC6,
IRX6, TNRC6A, DNAJC1, ZNF558, UNC93A, CIDEB, TMEM231, FNIP2, CYP24A1, SORBS3, GALNT16, SHOC1, KCNQ4, NOG, TCEAL1, KLF2, RHOV, SMPX, ADM, CD40LG, HMGCS2, EMILIN3, ZC2HC1A, TLR3, LRRC74A,
SORCS3, SSTR5, GADL1, CPPED1, ZNF350, MAP3K20, DEFB131A, CTF1, ADGRL2, SLC47A2, NRGN, CFAP90, NIF3L1, ZAR1L, CCDC71, KRTAP10-8, REG3G, COL9A1, CCER2, EPHA4, VEGFC, LRRC70, TGOLN2, LGI3, ALKBH4,
PAN3, NUDT15, SLC12A2, CCT6B, ADAM30, ZNF425, DHRS7C, TGFB2, ABHD17B, LELP1, SNX1, RITA1, RCN2, SPINK5, NLRP7, OR10K1, GOT1, ZNF334, GPR137C, MMP20, TDP1, KDR, ZBTB3, MLC1, FKTN,
ZDHHC9, ADORA2B, OR52I1, CASKIN1, CAMTA1, WDFY4, OR4S2, FOXC1, SCNN1A, ACSF3, SLC27A2, SLC46A2, DUSP16, SIGMAR1, GCNT1, RCVRN, MROH7, KCNK17, ZC3H15, VKORC1, LTAP1, PSMD10, NAAA, ZNF649, RAET1G,
CDCA7, MICU2, GABARAPL2, KBTBD11, TGM6, FAM110C, ZSCAN18, MPP4, CAV3, BMP6, SRD5A1, ABRACL, OR2F2, KLRC3, SLC6A1, PALS2, AVPR2, NPY, ZSCAN5A, ERBB4, ZBTB16, MFNG, TMEM221, SOCS6, KDELR3,
NKG7, KRTAP19-2, HEYL, UACA, PRKACB, TLE2, PRAMEF1, FIBIN, ATXN7L3B, SLC17A4, KLHDC10, CFC1B, DNAH5, ZNF317, SIGLEC6, GHR, IFI44, NLGN2, TLR4, RBMS1, RC3H1, RAP2B, TES, BIN1, SDC3,
SDHAF3, PURB, ZNF778, DBX2, DCAF4, PCDHB2, MAGI1, TCF7L1, C6orf132, PATE1, GNAS, KLF15, IL17RA, CCR4, EPB41L1, FMNL2, RALYL, LILRB3, TNFRSF13C, PRSS8, FAM184A, KCNA1, GATM, TNFRSF21, CYTL1,
BCO1, PSEN1, GPR158, DNAI3, TAS2R16, MGP, PPM1H, C12orf60, LCTL, CHST4, RIC3, HSPB6, GABPB2, GNAI2, TMEM39A, DEFA6, RFX2, PRTFDC1, ZNF440, OR51E2, DUSP18, SLC6A2, THSD7A, OR1F1, CACNA1H,
CCDC50, SLC22A3, CALR3, IGFBPL1, TSSK2, TMEM150B, UBE4A, PIP5K1C, BTBD16, TIMM21, ST3GAL2, HSD11B1L, TAF9, OR5T3, PSAT1, FN3K, SLC16A9, MBD1, MUC21, OR2L3, ESRRA, SLCO1A2, LRRC14, STRBP, CD33,
ATXN1, PRR19, CLDN19, CBL, GNG2, MYADM, KLK12, PARPBP, GABRB2, OPHN1, ZNF260, BICDL1, TRIM27, C1QL3, PPARG, ZSCAN30, TFCP2, ZNF45, MGAM, ARHGEF10, TP53INP1, KHDRBS1, SIX5, KRTAP27-1, ZSCAN16,
TRAK1, MARVELD3, SMIM11, CNNM3, CBLN2, ZNF93, RLN3, FAM171B, C9orf85, LDB2, OR10J1, TENT5C, C10orf62, GRM4, IFIH1, IGFBP3, IFIT5, PDE2A, KLF11, LUM, PDZRN4, DDX50, REEP5, PCDHGA5, CD40,
NEURL2, GOLGA7B, ARSB, APLNR, CCDC185, MBNL2, CASP9, TCP11L2, RGS4, ZNF300, THRB, SOWAHD, LAMB3, S100A3, OR9G4, ITGAE, TEX38, C6orf141, BOD1, JOSD2, WHR1, ARL6IP5, PTK6, ASL, TRIM9,
ZDHHC15, EFHC1, PPP2R5A, MGAT5, RSPO3, KRTAP20-2, IRX5, SIRT7, FLT1, PLEKHG6, PCDHA3, LIMD1, MAB21L3, GPATCH2, GLI3, TGFBR3L, CSMD1, CACNA2D3, ADAMTS5, PCDH11X, SLC39A12, SLC33A2, DHDH, H2AP, FBXL6,
OR4D11, KRT4, SDR39U1, SLC35D2, CLDN23, PHKB, S100Z, NUDT10, COL25A1, BBOX1, GP2, PDZD11, NOL3, DLX3, BICD1, DSG1, ACER3, CHADL, PCDH19, CST8, SLC7A13, NKX2-4, STMP1, SYT16, DNAJC30,
SLC15A4, FOXJ1, STYXL2, SFT2D1, STAT1, DCST2, OR5M9, SPMIP6, CAMKK2, ARV1, TRIM56, FGL1, ADAMTS16, MAPK3, RASGRF1, NIPAL1, PNMT, TESPA1, ACOT13, OR56B4, LRRK2, MAP3K6, ACTL10, RABL6, IGSF9B,
DNAJC10, VWA3A, CSRP3, CDRT15L2, CHRNG, RAI1, SYP, ATOSA, MESP2, AFF3, TRIM38, NR2C2, MRNIP, FGF9, RAG1, VIPR2, OR2T10, PLP2, NMRK2, IRGQ, OR5M11, KRTAP16-1, TAF3, IRF2BPL, STAMBPL1,
DHRS9, FA2H, RTN2, DESI1, BLOC1S6, RAVER1, RFX8, CD3G, ZNF146, FAM3A, RDH10, DENND4B, FBXL8, COL10A1, CCDC91, VSTM1, REEP2, GNAT1, DNASE2, AKTIP, ACKR1, SLAIN2, WNT8B, AKT1S1, EMP3,
TRIM21, TRABD2B, SDF2, CLEC1A, PSAPL1, KCNV2, ZNF599, DACT1, CNTN1, EAF2, SACK1H, DCXR, ANO5, OR5H14, CHDH, FBXO44, CSF3R, QTRT2, STIM2, MTM1, KCTD4, TNFSF15, SYPL1, LCMT2, RRAS,
KLC4, MATN3, H1-1, NPS, GPX8, ARR3, SLC39A8, SMARCAD1, MAGEF1, SRGN, C2CD4A, SUGP2, TBC1D30, HPCA, LIPM, IL12B, LPAR6, PRR23A, TRMO, PKNOX2, CARHSP1, SPAG4, PHC1, TAF1L, KCNA3,
USP51, TOMM20L, ATCAY, DOK6, SORBS2, SDF2L1, OSER1, CSAD, FAM168A, FSHB, ZNF385B, TRIM45, HIGD1C, PPL, DOK7, FGD4, MSANTD4, PNMA6A, DEFB116, MYH3, STOML2, ST7L, ACTL8, TENT5A, SHROOM1,
FAM89A, ABCA8, CPZ, ABCB4, UBR3, SYNJ2BP, MIEF2, SCARF2, MLLT3, MGST3, RNF133, PEAK1, EPN3, DCAKD, GLB1L2, PATL2, RAB11A, OR2B6, EMP1, IGDCC4, LPL, CSN3, SNCAIP, SSH1, SLC43A3,
NRG3, ANO2, CLCN6, CACHD1, AMT, HS3ST3B1, PIWIL1, NTNG1, MIGA1, TMED7, RDM1, MYOF, OSBPL5, NOL4, ALAS2, GCA, OLIG2, NANOS1, JAK3, NOAZFP, LYRM2, NR1D1, SBF1, LMTK2, PABPC1L,
RFX5, ETFBKMT, PER3, KLHL6, VEGFA, FSCB, KIF9, SRPX2, COL6A3, LYRM9, STOML3, HROB, EDEM2, SFRP5, SV2B, NXN, ATP5MK, CHRNA4, FAM111B, ZNF785, IL36R, IFT25, TECPR2, TEAD3, DGAT2,
PPP1R3D, SHC3, PCNX2, KLRC2, MOB3B, LEAP2, FSTL3, AXDND1, LCA5, ZFAND4, EID3, IFI27L1, KRT81, KMT5C, TGM5, CSGALNACT1, PRSS27, EIF4EBP2, OR4K17, WDR54, INKA1, IER3, DLC1, WDR41, MLIP,
BCL2L10, H6PD, NEK4, GON7, EPHA8, SLC2A14, GRIN1, SULT1A1, THUMPD1, HOXB7, CARD11, DNM3, TNN, HERC3, EPHB2, SCARA3, PLAA, SH3BP5L, WFIKKN1, CNKSR2, CXorf65, GLB1, RTN4R, ABHD13, CASKIN2,
PTPRCAP, IDH1, RBFOX1, ADGRA3, LRRC41, PLS1, SLC44A5, IL1RAPL2, SNTG1, LTB4R, NT5E, CDH16, CAPN15, IRAK3, TTYH2, STEAP2, ZFP91, ANP32E, ZFP1, FBXO22, SLC19A2, FEZ1, FGF20, ILRUN, NARF,
ZNF396, TREX2, SERPINB4, SLC25A13, TSPYL2, ZNF44, IGFBP2, RNF130, ACTRT3, SEZ6L2, GCDH, GPR62, GSTM4, RNASET2, ADAMTS10, TTLL1, ICOS, STK32C, ASCL5, NLRP8, STX17, ZNF18, GP6, METRN, RWDD1,
DSC3, DLL4, ARHGEF1, PLA2G4A, RALGAPA2, AP2A2, BLOC1S3, NEK7, SELL, L2HGDH, RSPH3, EPGN, CBLN1, GLTPD2, MYADML2, THBS4, MYF6, TFCP2L1, GTF2IRD1, RGL2, TMEM132A, ELOA2, HOXA11, RPL3L, TTC22,
MEX3D, ROPN1L, GOPC, ENTPD1, EBAG9, NLK, H4C3, ANO4, AFM, OXLD1, GCSAML, GNG12, METTL21C, DCTPP1, PGBDF, CD9, KPNA7, SCRN3, APBA1, GIGYF1, ZNF70, GOLGA1, CAPN13, C2orf68, DDAH1,
KCNAB3, SLC25A31, SIAE, BAG2, CLEC7A, GRPEL2, PPP1R14D, EPC1, CACNA1G, ANKDD1B, MXD1, TNFRSF6B, ATP5MC1, LAIR2, ATP5IF1, HYI, PDCD1, DIRAS3, OTOL1, C1orf185, CFAP73, USP19, KRTAP6-2, KCNE3, TNNI3K,
FOXB2, PRDX5, SEC16B, SPINK14, HMX3, STK40, PRDM8, DNM1, ACTR3C, PDE4C, TEX9, CATSPER3, ADAD2, ANKRA2, MKX, KIR3DL2, EYA1, EEF1AKMT3, TMEM177, SLC12A1, TBX2, ZXDA, SPINK2, POPDC3, PPP1R3G,
PPM1J, PEG3, PRDX2, PAPPA, IFFO2, PYROXD2, SIDT1, TSHZ1, PABPC4, CREB3L4, ECHDC2, PDP1, HACD3, FAM170A, AP1M2, NEMF, MFSD1, CCDC7, LPO, OR52E6, LIPT2, ZKSCAN1, ZNF512B, RAB33A, KLHL32,
RFXAP, SLITRK6, PRTG, GABRA6, LDLRAD3, FZD7, ZNF670, PSG5, ZPBP, ADRA1D, UBE2D4, ADCY10, KPRP, EFCAB6, PTPN6, KCNJ9, ANKRD13C, SIPA1L1, EID1, MIB1, IQCK, COCH, ZNF540, NEK6, HLA-DOB,
SVBP, NPHS2, MBD4, FAM177B, RBP4, FBXO4, DSG2, CXCL6, USP11, DRP2, ALPP, PPP1R35, CATSPERD, RHOF, ZNF14, IBTK, ADAM19, RTL5, MEIOB, CARD8, RNF19A, LMOD1, SOX14, TRIM65, PTPN12,
MRAP2, SHCBP1L, TAFA5, TMEM210, OR2C3, PCP4, PRR23C, DBF4B, ACOT6, OR5M3, ZC3H11D, CELA2B, TBC1D10B, POU3F3, FOXL1, MT1HL1, EFCAB7, ABCG8, PCOLCE2, FAT1, ZNF843, FAM89B, HSPB9, SDS, SOBP,
ABHD16B, CRAT, PAQR9, ZNF787, FAM216A, H2AC8, FAM131B, ZPBP2, RASGEF1C, C6orf52, BICC1, WNK3, PRKG2, NKAIN1, SLAMF7, ANTKMT, BNIP3, ACAA1, OR4B1, ANKRD34C, ZNF510, RNF186, GORASP2, FOXJ3, ACSS2,
ZNF579, CALML6, MAGEC3, TLCD3A, ZNF671, ZFAND3, MAGED1, KLF6, TAS2R42, FPGT, PHEX, CERS1, PRODH, PBDC1, KLK11, FOXD3, RP1L1, SLC2A9, TAF7L, JAKMIP3, RHOT1, SRM, IQCH, UBE2J2, FAM47E,
CAMSAP2, PDPN, COL12A1, ELOVL1, TP53I13, CHIC2, TPP1, NUDT3, FRZB, FZD8, OTUD4, MAP3K13, LRFN4, DLG2, ZNF557, PRSS12, FREM3, CLEC5A, OR6C6, PTS, FKBP4, CDKL2, ATP10D, PCDHGB4, TEX46,
MAB21L2, CSTF2, AP2B1, PXDN, FAM114A1, TPRX1, NR0B1, IDS, CHURC1, PHF21B, SEPTIN6, UGT1A1, CTSL, SYCE1, MINDY3, ADAMTS1, ZMYND10, EML4, ALKBH6, ZFPM1, STOX2, UCK1, ANKRD55, CLSTN3, CHM,
ZNF121, BHLHA9, BTNL8, LAMC2, TMTC4, DAZL, STX7, ERO1A, SPSB1, C1orf53, HTR3C, KPNA1, NOVA2, RIPPLY2, GARIN3, TM4SF1, FDFT1, ETV4, ANKRD17, USP40, HTRA1, FAM13B, CGNL1, MAP3K11, HTN1,
PDE5A, HOATZ, MT1B, BCAP31, PI15, BEND2, LOXL1, CDC34, ADRA2C, SEMG2, ANXA11, MACROH2A2, CENPB, ZNF404, COL6A6, PTH, DRGX, DNAH10, GRIN2D, ENDOG, NUFIP2, KRTAP5-2, H4C5, TRIP10, PINK1,
ZNF710, MAN1A2, COL16A1, SCAND3, EFCC1, NKIRAS1, CERT1, CD99L2, KIAA1586, DHCR24, CA10, DOCK11, NGLY1, TBC1D26, ADARB2, ZNF329, PLPP7, TMEM86B, RGS2, ZNF79, WASHC3, TCIRG1, PRR35, SNPH, P2RY2,
TMEM102, GOLGA5, CISD1, SAT1, ACOT11, SMURF1, STXBP6, FBRSL1, CTTN, RBP7, FOXG1, KRTAP12-3, SRRD, TMPRSS4, MS4A12, KRTAP4-9, EHD1, TFR2, MAGEB18, ZNF616, TNMD, KIAA1549, MARCHF4, OR5AN1, GRB10,
LRRC4, IL15, CLN3, UGT1A3, BBS7, RANBP10, MEFV, KPLCE, ADIPOQ, PITPNC1, NAP1L3, SPRY4, FFAR2, B3GNT1, TRAT1, SLC15A1, RAC3, EDN1, BIRC6, SYCE1L, CCDC8, CLOCK, GPR27, TSPAN14, ADIRF,
OLFML3, GLO1, TCEAL8, SERHL2, MPND, SLC24A3, TMOD2, PLAG1, REG3A, TK2, OR10AG1, CCK, CBR4, WDSUB1, ZNRF4, TCERG1, ZSCAN1, STRA6, LAMA1, ZNF500, BAZ2A, BTN1A1, IL18, ZNF566, ZNF567,
ADAMTS17, EGLN3, NFKBID, NTN4, EPM2AIP1, ZNF561, LRRC1, SLIRP, VWDE, WDTC1, WDR83OS, RAB3B, SHISAL1, ABHD11, KIR3DL3, SEPTIN14, ZNF618, DCAF8L2, OR10H3, PCDHGC3, FOXO4

Link: https://depmap.org/portal/cell_line/ACH-001842
